# Pulmonary Fibrosis

Organism: Homo sapiens
Source: DisGeNET, all sources
Class: Disease or Syndrome

Score 0.3 or more (86):
CCN2, TGFB1, EDN1, IL1B, MMP9, NFE2L2, IL4, CCL2, IL13, TIMP1, AGT, CSF2, HPS1, FAM13A, DSP, ABCA3, AP3B1, FN1, HGF, IL6, TNF, HMGB1, TGFA, STAT3, IGF1,
FGF2, MTOR, CXCL8, AREG, MMP2, SERPINA1, CCL11, SOD1, SPP1, CCR2, BMP7, CAT, CEBPB, COL3A1, EGF, ELN, FGF1, FGF7, HMOX1, MECP2, CCL5, SOD3, STAT6, ADIPOQ, MIR29C,
MIR30A, MIR326, ACTA2, PARP1, CCR3, CSF3, IL1RN, IL5, LAMB1, SMAD7, PDGFA, CCL4, GREM1, MIR125A, MIR140, CALCA, CEBPA, CMA1, CFD, FYN, CXCL2, IL12B, SERPINE1, PDGFB, PTX3,
CCL3, SKIL, CYSLTR2, MIR101-1, MIR10A, MIR122, MIR200C, MIR26B, MIR345, MIR378A, MIR425

Score 0.1 to 0.3 (101):
EGFR IL17A PTGS2 AGER COL1A1 ACE PLAU SMAD4 CD36 COL1A2 ELANE IL1A MMP1 TGFBR2 SCGB1A1 ANXA1 CDH1 HABP2 HSP90AB1 ICAM1 PDGFRA CCL17 CCL22 STAT1 MFN2
BAD CCR4 CCR8 NKX2-5 HSPD1 MUC5AC SFTPC TERT VWF CYSLTR1 B3GAT1 MUC5B CAV1 HPS4 RTEL1 PARN TERC IRF5 SFTPA1 SFTPA2 HLA-DRB1 FAM111B CTLA4 DKC1 HLA-DPB1
TINF2 FAS FASLG CFTR PRKCD PRTN3 DCTN4 ACTB ASAH1 CASP10 CCR6 CTNNB1 FSHR NR5A1 HIF1A HLA-DPA1 SP110 IL10 SMAD2 SMAD3 PIK3CA PIK3CB PIK3CD PIK3CG PLEC
SMN1 SMN2 STX1A NKX2-1 ALMS1 BMP15 RASGRP1 POSTN CLCA4 ATP11A SPIDR PTPN22 PSMC3IP NOX4 RCBTB1 NOP10 NHP2 BTNL2 MRPS22 NUP107 THOC2 KIAA0319L STN1 DPP9 NLRP3
RNF168

Score below 0.1, mostly text-mined (737):
F2R, TP53, VEGFA, MIR21, AKT1, GABPA, LOX, TLR4, CXCR4, FOSL2, PLG, COPD, ANGPT1, BLM, DECR1, LPAR1, GLI1, TNC, CXCL12, THY1, VIM, MMRN1, SIRT3, ACE2, CEL,
IFNG, JAK2, LOXL2, MT-CO2, PRKAA1, PRKAA2, PRKAB1, SFTPD, TM7SF2, SLC27A5, FSTL1, SIRT1, PARP9, IL33, MTCO2P12, HSPA4, LGALS3, MMP7, MMP12, MUC1, PTEN, REN, S100A4, CCL18, ZEB1,
NR1I2, MIRLET7D, MIR34A, BLMH, CD44, MAPK14, DCN, DDIT3, DNMT1, EGR1, MARK2, F2RL1, FOXO3, GLB1, GSK3B, HSP90AA1, NT5E, OGG1, PDGFRB, PHEX, PPARG, MAPK3, SPARC, ADAM17, TGFB3,
TOP1, VTN, YY1, SEMA7A, CCN4, SPHK1, HSPB3, MSC, KLF4, GDF15, DNM1L, BRD4, SMUG1, TMED7, PINK1, SLC52A2, TSLP, DNER, PWAR1, TICAM2, TMED7-TICAM2, ADORA2B, JAG1, ANPEP, ANXA2,
ANXA5, ATF3, BACH1, BDNF, SERPINH1, CDH11, CHI3L1, LTB4R, CNR2, CREBBP, CRK, CRMP1, CRYAB, CSF1, CSF1R, CST3, DPP4, ELK1, FASN, FOXM1, FOLR2, FOS, GAS6, CBLIF, GLI2,
GLRX, GPX4, HAS2, HSPB1, HSPB2, IFI27, IGFBP3, CCN1, IL7, IL9, IL18, IRAK1, ITGB6, LDHA, LGALS1, LOXL1, MIP, MMP13, MPO, MYD88, OSM, P2RX7, PRKN, PDCD1, PF4,
MAPK1, MAPK7, MAPK8, PSMD9, PTK2, PTPN11, PTPRC, MOK, CX3CL1, SDC1, SDC2, SLC2A1, SNAI1, SOAT1, SOD2, SSRP1, ST2, STAT4, TFF1, TGFBI, THBD, TLR2, TSC1, TWIST1, TXN,
UTRN, WNT1, TFEB, AIMP2, LTBP4, DENR, SOCS1, BECN1, MARCO, TNFSF14, SQSTM1, MAPKAPK2, S1PR2, KL, GRAP2, ROCK2, HDAC4, IL18BP, TSPAN1, YAP1, FST, ZNRD2, AHSA1, CXCR6, DCTN6,
LILRB1, METAP2, RIPK3, NUDT21, NLRP1, DAPK2, RNF19A, POLDIP2, IL37, HPGDS, CD274, ING4, SIRT6, SLC52A1, CXCL16, SETD7, MAP1LC3B, MCU, CTHRC1, RBM45, LCLAT1, STING1, MIR145, MIR154, MIR155,
MIR15A, MIR18A, MIR200B, MIR29A, MIR29B1, MIR29B2, PERCC1, H3P23, ACO2, ADA, ADAM10, ADM, AEBP1, AGTR1, AIF1, AKT2, ALB, ANGPT2, ANXA11, APOA1, APRT, ARG1, BARD1, BCL2, BGN,
BMP3, BMPR2, BSG, KLF9, TSPO, C3, C3AR1, C5AR1, VPS51, DDR1, CAST, CASP1, RUNX2, RUNX3, CBS, CD28, CD59, ADGRE5, CD151, CDH5, CDKN2A, CDKN2B, CHAT, CHIT1, CHRM3,
CHRNA4, CLU, ACKR2, CNR1, COL11A2, COX8A, CREB1, ATF2, CRIP1, CRYZ, CSNK1D, CSRP1, CTNND1, CTSK, CX3CR1, CYLD, CYP2E1, CYP27B1, DES, NQO1, DIO2, DNAH8, ARID3A, E2F1, E2F4,
ECE1, ECT2, S1PR3, EFNB2, EPHA2, EIF4E, EP300, STX2, ERBB2, ERBB3, ERN1, FBL, ESR1, ETS2, F2, F2RL2, F3, F10, FAP, FCGR3A, FCGR3B, FGF13, FGFR2, FGL1, VEGFD,
FOXF1, FOXD1, FLT1, FLT3, FLT3LG, FOSB, FUT8, GAB1, GATA3, GLS, CCR10, CXCR3, GPT, GRP, GTF2H1, HDAC2, CFHR1, NRG1, HLA-A, HLA-B, HLA-C, HLF, NR4A1, HPGD, HSPA1A,
HSPA1B, HTR2A, ID1, IFNB1, IGF2, IGFBP2, IGFBP5, IL2, IL2RA, IL4R, IL6ST, IL7R, IL11, IL11RA, IL15, TNFRSF9, INPP5D, ITGA6, ISG20, ITGA9, ITGAE, ITGAX, ITGB3, EIF6, IVD,
JAK1, JUN, JUNB, JUND, KCNMB1, LEP, LMNA, LRP6, LTBR, LUM, MARCKS, MCAM, MEN1, MFAP1, MID1, MAP3K11, MMP3, MMP10, MMP14, MMP19, MPG, MRC1, MSR1, MST1, NEDD8,
NEU1, NFKB1, NINJ1, GNE, NOTCH1, NOTCH4, NTF3, DDR2, P2RX1, P2RX3, P2RX4, P2RX5, P2RY1, P2RY2, P4HB, FURIN, PAWR, PCNA, PDE1A, PDK1, PECAM1, ATP8B1, ABCB1, PHB1, SERPINE2,
PIN1, PIP, PLA2G4A, PLAUR, PLK1, POU2AF1, PPL, PRH1, PRH2, PRKCA, PRKCB, PRKDC, EIF2AK2, PTCH1, PTGER4, PTHLH, PTPN13, PTPRJ, RAC1, RAC2, RAF1, RAG2, RARRES2, RASA1, RBP2,
OPN1LW, RELA, RGS2, BRD2, RNH1, ROCK1, ROS1, RPL17, S100A6, S100A9, SARS1, SERPINB3, CCL24, SDC4, SELE, SELPLG, SFRP1, SFRP4, SHH, SIX1, SKI, SKP2, SNAI2, SNCA, SOX2,
SPINT1, SRC, SREBF1, SRF, STC1, STK11, SYT1, TAGLN, TAFAZZIN, TRBV20OR9-2, PPP1R11, TMBIM6, TGFB2, TGFBR1, THAS, THBS1, TIAM1, TIMP3, TLR3, TNFRSF1A, TNNC1, TPH1, CRISP2, TRPC6, TSC2,
TNFSF4, VCAM1, VDR, TRPV1, WT1, XIST, FOSL1, HMGA2, H3-4, H4C9, FZD7, H4C1, H4C4, H4C6, H4C12, H4C11, H4C3, H4C8, H4C2, H4C5, H4C13, H4C14, ULK1, RASAL1, ENC1,
BHLHE40, AOC3, EIF3A, MBTPS1, TNFSF10, CCN6, CCN5, SGPL1, MBD2, TRPA1, F2RL3, TM4SF5, SYT7, P2RX6, ATG12, LPAR2, IL33R, XPR1, CRLF1, NREP, TRIP10, SLIT2, TMPRSS11D, NTN1, ABCG2,
AIM2, GGPS1, ATG5, ABCG1, RGS6, PCLAF, SPATA2, GAB2, HDAC6, LRPPRC, PLXNC1, ATP6AP2, RAMP2, KLF2, RAPGEF3, MERTK, FBLN5, KAT5, ATG7, CXCL13, TRIM16, KHDRBS1, CD226, TNFSF13B, CAPN9,
NEU3, PPARGC1A, JTB, DUSP10, CHP1, P2RX2, ATG4B, SULF1, PPP1R13B, HEY1, CBX5, TRAM1, PIGN, DDAH1, NUP62, PRDX5, PART1, PHGDH, B3GAT3, FGF21, LATS2, BBC3, IL17B, SETD2, TBK1,
ADGRE2, DELEC1, FOXP3, ADIPOR1, RMDN1, TNFRSF12A, CRNKL1, CHST15, CSAD, SNX9, GTSE1, SIRT7, POLE3, ROBO4, EGLN1, SARS2, RMDN3, SYBU, MFN1, IL26, PAG1, HDAC8, SULF2, MYDGF, PARD3,
TMPRSS4, SPHK2, TCIM, ACKR3, PCBP4, KMT5AP1, RCN3, MRTFA, PRX, TRIB3, GER, TRPV4, RXFP1, FKBP10, SMOC2, IFIH1, SEMA4A, GORASP1, DEPTOR, IL25, CDCP1, WNK1, TRPM8, ELOVL6, MMP28,
GRHL2, ZC3H12A, WNT10A, ADAM33, CD276, CRISPLD2, ING5, KISS1R, SPZ1, RETNLB, LOXL3, HAVCR2, NAF1, MUC16, PRRT2, IL17F, UCN3, FBXO32, SCGB3A2, H4C16, SLCO6A1, ROMO1, RMDN2, ASPRV1, RHOV,
PGAM5, PRSS55, ZEB1-AS1, EBF3, ELMOD2, NPNT, IFNL3, LAMA1, PWAR4, GSTK1, MALAT1, FENDRR, MIR126, MIR130A, MIR130B, MIR139, MIR141, MIR142, MIR144, MIR146A, MIR185, MIR193A, MIR19A, MIR19B1, MIR205,
MIR210, MIR221, MIR27A, MIR27B, MIR301A, MIR30D, MIR31, MIR34B, MIR96, MIR323A, MIR328, PLF, MIR448, MIR449A, H4C15, MIR503, MIR506, MIR486-1, MIR455, RUMY2, MIR542, MIR627, RUMY1, MIR454, MIR541,
MIR1224, RPL17-C18orf32, TMX2-CTNND1, P2RX5-TAX1BP3, MIR4516, DNM3OS, MIR5100, CDR1-AS, SIRT1-AS, LINC02605, H3P11, H3P10

UMLS: C0034069
